Organism: Homo sapiens
Source: MSigDB 2026.2.Hs, BioCarta pathways

Members (11):
- FASLG (Fas ligand)
- CD4 (CD4 molecule)
- HLA-DRB4 (major histocompatibility complex, class II, DR beta 4)
- CD40 (CD40 molecule)
- CD40LG (CD40 ligand)
- CD28 (CD28 molecule)
- HLA-DRA (major histocompatibility complex, class II, DR alpha)
- FAS (Fas cell surface death receptor)
- HLA-DRB3 (major histocompatibility complex, class II, DR beta 3)
- HLA-DRB1 (major histocompatibility complex, class II, DR beta 1)
- HLA-DRB5 (major histocompatibility complex, class II, DR beta 5)

Gene set: BIOCARTA_BBCELL_PATHWAY
Bystander B Cell Activation
